HAX1 (Homo sapiens): relations recorded in curated interaction databases

HAX1 interacts with AAR2 (BioGRID) [PMID 28515276]; ABCB1 (HPRD) [PMID 15159385]; ABCB11 (HPRD) [PMID 15159385]; ABCB4 (HPRD) [PMID 15159385]; ABCB6 (BioGRID) [PMID 33961781]; ABCC4 (BioGRID) [PMID 20171186]; ABCD3 (BioGRID) [PMID 32877691]; ABCE1 (BioGRID) [PMID 25659154, 32877691]; ACBD5 (BioGRID) [PMID 32877691]; ADCK2 (IntAct/BioGRID) [PMID 32707033]; ADCY9 (BioGRID) [PMID 32877691]; ADGRL1 (BioGRID) [PMID 33961781]; AFG3L2 (BioGRID) [PMID 32877691]; AIFM1 (IntAct/BioGRID) [PMID 29568061, 34079125]; AKAP1 (BioGRID) [PMID 32877691]; AKAP10 (BioGRID) [PMID 20171186]; AKAP11 (BioGRID) [PMID 32877691]; ALDH3A2 (BioGRID) [PMID 32877691]; ALMS1 (BioGRID) [PMID 32877691]; AMBRA1 (BioGRID) [PMID 30166453]; AMFR (BioGRID) [PMID 21343306]; AMPH (BioGRID) [PMID 26186194, 33961781]; ANK2 (IntAct/BioGRID) [PMID 26186194, 28514442, 33961781]; APOD (IntAct/BioGRID) [PMID 26186194, 28514442, 33961781]; APOO (BioGRID) [PMID 32877691].
HAX1 interacts with AQP3 (BioGRID) [PMID 33961781]; AR (BioGRID) [PMID 32814769]; ARAF (BioGRID) [PMID 29777862, 32877691]; ARFGEF2 (BioGRID) [PMID 33961781]; ARGLU1 (BioGRID) [PMID 32877691]; ARHGAP19 (BioGRID) [PMID 32203420]; ARHGAP36 (IntAct/BioGRID) [PMID 32203420]; ATG2B (BioGRID) [PMID 32877691]; ATP4A (IntAct/BioGRID) [PMID 26186194, 28514442, 33961781]; ATP5F1B (BioGRID) [PMID 20171186]; ATXN1 (HPRD) [PMID 16713569]; ATXN3 (BioGRID) [PMID 30455355]; AURKB (BioGRID) [PMID 31586073]; B2M (IntAct) [PMID 28169297]; BAG5 (BioGRID) [PMID 32877691]; BDKRB2 (IntAct) [PMID 24211782]; BECN1 (BioGRID) [PMID 20467442]; BIRC3 (BioGRID) [PMID 25275296, 30948266]; BRD1 (BioGRID) [PMID 31753913]; BRD4 (BioGRID) [PMID 30554943]; BRD8 (BioGRID) [PMID 31753913]; BUB1 (BioGRID) [PMID 32877691]; C9orf78 (BioGRID) [PMID 35241646]; CAD (BioGRID) [PMID 32877691]; CALB2 (IntAct/BioGRID) [PMID 26186194, 28514442].
HAX1 interacts with CAMK2A (IntAct/BioGRID) [PMID 26186194, 28514442, 33961781]; CAMK2B (IntAct/BioGRID) [PMID 26186194, 28514442, 33961781]; CAMKV (IntAct/BioGRID) [PMID 26186194, 28514442, 33961781]; CBFB (BioGRID) [PMID 31253590]; CCDC138 (BioGRID) [PMID 32877691]; CCNF (BioGRID) [PMID 36114006]; CDC20 (BioGRID) [PMID 32877691]; CDH13 (BioGRID) [PMID 26186194]; CDK20 (IntAct/BioGRID) [PMID 28514442]; CDK5RAP2 (BioGRID) [PMID 32877691]; CDKAL1 (BioGRID) [PMID 32877691]; CDKN3 (BioGRID) [PMID 27432908]; CEP250 (BioGRID) [PMID 23443559]; CFTR (IntAct/BioGRID) [PMID 17110338, 26618866, 36012204]; CHCHD4 (IntAct) [PMID 26387864]; CHEK1 (IntAct/BioGRID) [PMID 32707033, 33961781, 36736316]; CKB (BioGRID) [PMID 32877691]; CLCC1 (BioGRID) [PMID 32877691]; CLPB (BioGRID) [PMID 31048321, 32877691, 33961781]; CLTC (BioGRID) [PMID 32877691]; CLU (BioGRID) [PMID 26186194, 33961781]; CLUAP1 (BioGRID) [PMID 29615496]; CNTN1 (IntAct/BioGRID) [PMID 26186194, 28514442, 33961781]; COX14 (IntAct/BioGRID) [PMID 29568061]; COX4I1 (IntAct/BioGRID) [PMID 29568061, 34079125].
HAX1 interacts with CRMP1 (IntAct/BioGRID) [PMID 26186194, 28514442, 33961781]; CRYBG3 (BioGRID) [PMID 32877691]; CTDNEP1 (IntAct/BioGRID) [PMID 27880917]; CTDSP2 (IntAct/BioGRID) [PMID 27880917]; CTTN (HPRD) [PMID 15159385]; CUL3 (IntAct/BioGRID) [PMID 21145461, 35563538]; CUL4A (IntAct/BioGRID) [PMID 21145461]; DCLK1 (IntAct/BioGRID) [PMID 26186194, 28514442, 33961781]; DCP1A (IntAct) [PMID 23164465]; DCX (IntAct/BioGRID) [PMID 26186194, 28514442, 33961781]; DDB1 (BioGRID) [PMID 32877691]; DDX20 (BioGRID) [PMID 32877691]; DGKD (IntAct/BioGRID/HPRD) [PMID 16169070]; DGKH (BioGRID) [PMID 32877691]; DIABLO (BioGRID) [PMID 32877691]; DNAJA1 (BioGRID) [PMID 32877691]; DNAJA2 (BioGRID) [PMID 32877691]; DNAJA3 (BioGRID) [PMID 33957083]; DNAJB1 (BioGRID) [PMID 33957083]; DNAJB8 (BioGRID) [PMID 33957083]; DNAJC11 (IntAct/BioGRID) [PMID 26496610, 32877691, 33957083]; DNAJC15 (BioGRID) [PMID 33957083]; DNAJC19 (BioGRID) [PMID 33957083]; DNAJC25 (BioGRID) [PMID 33957083]; DNAJC30 (BioGRID) [PMID 33957083].
HAX1 interacts with DNAJC4 (BioGRID) [PMID 33957083]; DNAJC7 (BioGRID) [PMID 32877691]; DNM1 (IntAct/BioGRID) [PMID 26186194, 28514442, 33961781]; DNM1L (IntAct/BioGRID) [PMID 26186194, 28514442, 33961781]; DOT1L (BioGRID) [PMID 35850772]; DPP6 (IntAct/BioGRID) [PMID 26186194, 28514442]; DPYSL2 (IntAct/BioGRID) [PMID 26186194, 28514442, 33961781]; DPYSL3 (IntAct/BioGRID) [PMID 26186194, 28514442, 33961781]; DPYSL4 (BioGRID) [PMID 26186194]; DPYSL5 (IntAct/BioGRID) [PMID 26186194, 28514442, 33961781]; DUSP16 (IntAct/BioGRID) [PMID 28330616]; DUSP21 (BioGRID) [PMID 28675297]; DUSP22 (BioGRID) [PMID 28675297]; DUSP23 (BioGRID) [PMID 28675297]; DUSP26 (BioGRID) [PMID 28675297]; DYRK4 (IntAct/BioGRID) [PMID 23602568, 32707033]; E2F1 (BIND) [PMID 12808131]; ECT2L (BioGRID) [PMID 32203420]; EDIL3 (IntAct/BioGRID) [PMID 26186194, 28514442, 33961781]; EGLN3 (BioGRID) [PMID 26972000]; EIF3D (BioGRID) [PMID 20171186]; EIF3E (HPRD) [PMID 16343815]; EIF3F (IntAct/BioGRID/HPRD) [PMID 16189514]; EIF4E (HPRD) [PMID 10856257]; EIF4E2 (HPRD) [PMID 16189514].
HAX1 interacts with ELP1 (BioGRID) [PMID 32877691]; EMC2 (BioGRID) [PMID 32877691]; EMD (BioGRID) [PMID 32877691]; EPB41L1 (IntAct/BioGRID) [PMID 26186194, 28514442]; ERBB2 (IntAct/BioGRID) [PMID 32877691, 35384245]; ERLIN2 (IntAct/BioGRID) [PMID 21343306]; ESPL1 (BioGRID) [PMID 32877691]; ESR1 (IntAct) [PMID 21217774]; ESR2 (BioGRID) [PMID 29509190]; EWSR1 (BioGRID) [PMID 22939629]; FAM13B (BioGRID) [PMID 32203420]; FBXO25 (BioGRID) [PMID 32893878]; FKBP8 (BioGRID) [PMID 32877691]; FLII (BioGRID) [PMID 32877691]; FLOT1 (BioGRID) [PMID 32877691]; FLOT2 (BioGRID) [PMID 32877691]; FLT4 (IntAct/BioGRID) [PMID 35384245]; GABRA1 (BioGRID) [PMID 36030824]; GDI2 (BioGRID) [PMID 32877691]; GEMIN4 (BioGRID) [PMID 32877691]; GEMIN6 (BioGRID) [PMID 32877691]; GEMIN7 (BioGRID) [PMID 32877691]; GEMIN8 (BioGRID) [PMID 32877691]; GNAO1 (IntAct/BioGRID) [PMID 26186194, 28514442]; GNAQ (BioGRID) [PMID 26186194].
HAX1 interacts with GNAS (BioGRID) [PMID 32877691]; GNG2 (IntAct/BioGRID) [PMID 26186194, 28514442, 33961781]; GPD2 (IntAct/BioGRID) [PMID 26186194, 28514442, 33961781]; GPM6A (IntAct/BioGRID) [PMID 26186194, 28514442, 33961781]; GPM6B (IntAct/BioGRID) [PMID 26186194, 28514442, 33961781]; GPR45 (BioGRID) [PMID 33961781]; GRAMD1A (BioGRID) [PMID 32877691]; GRB7 (IntAct) [PMID 20665473]; GRIA2 (IntAct/BioGRID) [PMID 26186194, 28514442]; GRK6 (IntAct/BioGRID) [PMID 32707033]; GSK3B (BioGRID) [PMID 26186194]; GZMH (BioGRID) [PMID 33961781]; H1-5 (IntAct/BioGRID) [PMID 28514442]; H2BC13 (IntAct/BioGRID) [PMID 26186194, 28514442, 33961781]; HAPSTR1 (BioGRID) [PMID 33660365]; HCLS1 (BIND/HPRD) [PMID 9058808]; HDLBP (BioGRID) [PMID 36244648]; HEATR6 (BioGRID) [PMID 33961781]; HIF1AN (BioGRID) [PMID 26972000]; HIPK1 (IntAct/BioGRID) [PMID 23602568]; HK1 (BioGRID) [PMID 32877691]; HMGB1 (BioGRID) [PMID 32203420]; HNF4A (BIND) [PMID 14988562]; HNF4G (BIND/BioGRID) [PMID 15604093]; HOXB1 (BioGRID) [PMID 33961781].
HAX1 interacts with HPCA (IntAct/BioGRID) [PMID 26186194, 28514442, 33961781]; HPCAL1 (IntAct/BioGRID) [PMID 26186194, 28514442, 33961781]; HSP90AA1 (BioGRID) [PMID 29139175, 29311840]; HSP90AB1 (BioGRID) [PMID 20171186]; HSPA5 (BioGRID) [PMID 20171186]; HSPA9 (BioGRID) [PMID 20171186]; HSPB1 (BioGRID) [PMID 30669930]; HTRA2 (IntAct/BioGRID) [PMID 17906618, 31617661]; HTT (IntAct) [PMID 17500595, 32814053]; HUWE1 (BioGRID) [PMID 32877691]; IFT27 (IntAct) [PMID 27173435]; IGF1R (IntAct/BioGRID) [PMID 35384245]; IL1A (BIND/IntAct/DIP/BioGRID/HPRD) [PMID 11554782, 16971486, 25416956]; IL1R2 (DIP) [PMID 16971486]; ILK (IntAct/BioGRID) [PMID 25852190, 32707033]; IMMP1L (IntAct/BioGRID) [PMID 31617661]; INSR (IntAct/BioGRID) [PMID 35384245]; INTS8 (BioGRID) [PMID 33961781]; IQGAP2 (BIND) [PMID 11554782]; IRAK1 (IntAct/BioGRID) [PMID 32707033]; IRS4 (BioGRID) [PMID 32877691]; ITPR2 (BioGRID) [PMID 32877691]; KAT5 (IntAct) [PMID 32814053]; KIAA0513 (HPRD) [PMID 17010949]; KIF20A (BioGRID) [PMID 31586073].
HAX1 interacts with KIF2C (BioGRID) [PMID 32877691]; KMT2C (BioGRID) [PMID 29785026]; L1CAM (IntAct/BioGRID) [PMID 26186194, 28514442, 33961781]; LACTB (IntAct/BioGRID) [PMID 31617661]; LAMP1 (IntAct/BioGRID) [PMID 29568061]; LAS1L (BioGRID) [PMID 32877691]; LASP1 (IntAct/BioGRID) [PMID 26186194, 28514442, 33961781]; LATS1 (BioGRID) [PMID 35941108]; LATS2 (IntAct/BioGRID) [PMID 32707033]; LIMK2 (IntAct/BioGRID) [PMID 32707033]; LMAN1 (BioGRID) [PMID 32877691]; LMO3 (IntAct) [PMID 32814053]; LRRC49 (BioGRID) [PMID 32877691]; MAGED2 (BioGRID) [PMID 32877691]; MAP2 (IntAct/BioGRID) [PMID 26186194, 28514442, 33961781]; MAP2K7 (IntAct/BioGRID) [PMID 32707033]; MAP3K3 (IntAct) [PMID 14743216]; MAP4K1 (IntAct/BioGRID) [PMID 32707033]; MAPK10 (IntAct/BioGRID) [PMID 21988832, 23602568]; MAPK6 (IntAct/BioGRID) [PMID 26972000]; MAPRE3 (IntAct/BioGRID) [PMID 28514442, 33961781]; MAPT (IntAct/BioGRID) [PMID 26186194, 28514442, 33961781]; MATN4 (BioGRID) [PMID 20171186]; MAVS (BioGRID) [PMID 32877691]; MAX (BIND) [PMID 12808131].
HAX1 interacts with MECOM (BioGRID) [PMID 30462309]; MFF (BioGRID) [PMID 32877691]; MFSD4A (BioGRID) [PMID 33961781]; MIB1 (BioGRID) [PMID 32877691]; MICAL3 (IntAct) [PMID 27528609]; MKI67 (IntAct/BioGRID) [PMID 26949251]; MLF1 (IntAct/BioGRID) [PMID 25036637, 32877691, 33961781]; MLF2 (IntAct) [PMID 25036637]; MOB3B (BioGRID) [PMID 37536630]; MOV10 (BioGRID) [PMID 32877691]; MTCH2 (BioGRID) [PMID 32877691]; MTM1 (BioGRID) [PMID 25659891]; MTO1 (BioGRID) [PMID 33961781]; MTR (BioGRID) [PMID 32877691]; MYC (BIND) [PMID 12808131]; MYO19 (BioGRID) [PMID 32877691]; NAAA (BioGRID) [PMID 33961781]; NAPB (IntAct/BioGRID) [PMID 26186194, 28514442, 33961781]; NAPG (BioGRID) [PMID 33961781]; NBEAL2 (IntAct) [PMID 29187380]; NBR1 (BioGRID) [PMID 32877691]; NCALD (IntAct/BioGRID) [PMID 26186194, 28514442, 33961781]; NCAM1 (IntAct/BioGRID) [PMID 26186194, 28514442, 33961781]; NDC80 (BioGRID) [PMID 32877691]; NDRG4 (IntAct/BioGRID) [PMID 26186194, 28514442, 33961781].
HAX1 interacts with NEDD4L (BioGRID) [PMID 19664597]; NEFL (BioGRID) [PMID 32877691]; NELFCD (BioGRID) [PMID 32877691]; NISCH (BioGRID) [PMID 32877691]; NLRP12 (IntAct) [PMID 32226298]; NOL9 (BioGRID) [PMID 32877691]; NPAS1 (BioGRID) [PMID 33961781]; NRBP2 (IntAct/BioGRID) [PMID 32707033]; NTM (IntAct/BioGRID) [PMID 26186194, 28514442, 33961781]; NTRK1 (IntAct/BioGRID) [PMID 25921289, 35384245]; NTRK3 (IntAct/BioGRID) [PMID 35384245]; NUDCD1 (IntAct) [PMID 29021621]; NUDT19 (BioGRID) [PMID 32877691]; NUF2 (BioGRID) [PMID 32877691]; NUP188 (BioGRID) [PMID 32877691]; OBSL1 (BioGRID) [PMID 32877691]; OCIAD1 (BioGRID) [PMID 32877691]; OMA1 (IntAct/BioGRID) [PMID 31617661]; OPA1 (BioGRID) [PMID 32877691]; P2RY6 (IntAct/BioGRID) [PMID 30833792]; PANK4 (BioGRID) [PMID 32877691]; PARL (IntAct/BioGRID) [PMID 31617661]; PCNT (BioGRID) [PMID 32877691]; PDHA1 (IntAct/BioGRID) [PMID 29128334]; PELO (IntAct/BioGRID) [PMID 20406461].
HAX1 interacts with PEX1 (BioGRID) [PMID 32877691]; PEX19 (BioGRID) [PMID 32877691]; PFKM (BioGRID) [PMID 32877691]; PGRMC2 (BioGRID) [PMID 32877691]; PHB1 (BioGRID) [PMID 27025967]; PHB2 (BioGRID) [PMID 34079125]; PI4KA (BioGRID) [PMID 32877691]; PIDD1 (BioGRID) [PMID 21415862]; PIK3R1 (BioGRID) [PMID 32877691]; PKD2 (IntAct/HPRD) [PMID 10760273]; PKN3 (IntAct/BioGRID) [PMID 32707033]; PLEKHA4 (BioGRID) [PMID 31091453]; PLEKHG7 (BioGRID) [PMID 33961781]; PLGRKT (IntAct/BioGRID) [PMID 29568061]; POLE (BioGRID) [PMID 32877691]; POLR1D (BioGRID) [PMID 21988832]; POLR1H (BioGRID) [PMID 21988832]; POLR2B (BioGRID) [PMID 32877691]; POLR3A (BioGRID) [PMID 32877691]; PPAT (BioGRID) [PMID 32877691]; PPEF1 (IntAct/BioGRID) [PMID 28330616]; PPEF2 (IntAct/BioGRID) [PMID 27880917]; PPP3CC (BioGRID) [PMID 21988832]; PPP3R1 (BioGRID) [PMID 33961781]; PRKACG (IntAct/BioGRID) [PMID 32707033].
HAX1 interacts with PRKAR2B (IntAct/BioGRID) [PMID 28514442, 33961781]; PRNP (BioGRID) [PMID 21301993]; PSMA1 (BioGRID) [PMID 32877691]; PSMD2 (IntAct) [PMID 25036637]; PTPN14 (BioGRID) [PMID 32877691]; PTPN18 (BioGRID) [PMID 27432908]; PTPN22 (BioGRID) [PMID 27432908]; RAB14 (BioGRID) [PMID 26186194]; RAB2A (BioGRID) [PMID 26186194]; RAB3A (IntAct/BioGRID) [PMID 28514442]; RAB5A (BioGRID) [PMID 26186194]; RAB6A (BioGRID) [PMID 26186194]; RAB6B (IntAct/BioGRID) [PMID 26186194, 28514442, 33961781]; RABGAP1 (BioGRID) [PMID 32877691]; RAF1 (IntAct/BioGRID) [PMID 32707033, 32877691, 36244648]; RBX1 (BioGRID) [PMID 21988832, 30349055]; RC3H1 (BioGRID) [PMID 30209976]; RC3H2 (BioGRID) [PMID 30209976]; REC8 (IntAct/BioGRID) [PMID 24981860]; RECQL4 (BioGRID) [PMID 29229926]; RELA (IntAct) [PMID 14743216]; RFC5 (BioGRID) [PMID 32877691]; RGS1 (BioGRID) [PMID 20171186]; RHOG (BioGRID) [PMID 31871319]; RHOT2 (BioGRID) [PMID 32877691].
HAX1 interacts with RIGI (BioGRID) [PMID 32513696]; RIPK4 (IntAct/BioGRID) [PMID 26972000]; RNF113A (BioGRID) [PMID 35819319]; RNF128 (BioGRID) [PMID 32614325]; RNF217 (BioGRID) [PMID 25298122]; RPA1 (BioGRID) [PMID 21988832]; RPAP1 (BioGRID) [PMID 32877691]; SARS1 (BioGRID) [PMID 32877691]; SAV1 (IntAct) [PMID 21567072, 22570112]; SCAMP1 (IntAct/BioGRID) [PMID 26186194, 28514442]; SCO1 (IntAct/BioGRID) [PMID 29568061]; SEC22B (BioGRID) [PMID 32877691]; SETDB1 (IntAct) [PMID 32814053]; SFXN1 (IntAct/BioGRID) [PMID 29568061, 34079125]; SHC1 (BioGRID) [PMID 19380743]; SKIC3 (BioGRID) [PMID 32877691]; SLC15A3 (IntAct/BioGRID) [PMID 30833792]; SLC17A2 (HPRD) [PMID 16343815]; SLC25A12 (BioGRID) [PMID 32877691]; SLC25A28 (IntAct/BioGRID) [PMID 30833792]; SLC25A46 (BioGRID) [PMID 32877691]; SLC25A51 (BioGRID) [PMID 32877691]; SLC33A1 (IntAct/BioGRID) [PMID 26496610]; SLC38A10 (BioGRID) [PMID 33961781]; SLCO4A1 (BioGRID) [PMID 33961781].
HAX1 interacts with SMAD3 (HPRD) [PMID 14651998]; SMARCA2 (BioGRID) [PMID 31753913]; SMN1 (BioGRID) [PMID 32877691]; SMN2 (BioGRID) [PMID 32877691]; SMPD4 (BioGRID) [PMID 32877691]; SNAP47 (BioGRID) [PMID 32877691]; SNAP91 (IntAct/BioGRID) [PMID 26186194, 28514442, 33961781]; SNCA (BioGRID) [PMID 26186194, 33961781]; SOCS6 (BioGRID) [PMID 28883622]; SOX2 (IntAct) [PMID 34591642]; SPRTN (BioGRID) [PMID 33567341]; SRMS (IntAct/BioGRID) [PMID 32707033]; SSH1 (BioGRID) [PMID 28675297]; STARD8 (BioGRID) [PMID 32203420]; STAT5B (BioGRID) [PMID 21988832]; STIP1 (BioGRID) [PMID 32877691]; STK33 (BioGRID) [PMID 36736316]; STPG3 (BioGRID) [PMID 33961781]; STUB1 (BioGRID) [PMID 32877691]; STX17 (BioGRID) [PMID 33961781]; STX1A (IntAct/BioGRID) [PMID 26186194, 28514442, 33961781]; STX1B (IntAct/BioGRID) [PMID 26186194, 28514442, 33961781]; STXBP1 (IntAct/BioGRID) [PMID 26186194, 28514442, 33961781]; SULT1C4 (BioGRID) [PMID 33961781]; SURF1 (BioGRID) [PMID 32877691].
HAX1 interacts with SVIL (BioGRID) [PMID 20309963]; SYN1 (IntAct/BioGRID) [PMID 26186194, 28514442, 33961781]; SYN2 (IntAct/BioGRID) [PMID 26186194, 28514442, 33961781]; SYP (BioGRID) [PMID 26186194]; SYT1 (IntAct/BioGRID) [PMID 26186194, 28514442, 33961781]; TAF1 (BIND/BioGRID) [PMID 12808131, 31753913]; TANK (IntAct/BioGRID) [PMID 30561431]; TARS2 (BioGRID) [PMID 32877691]; TBC1D32 (BioGRID) [PMID 32060556]; TELO2 (BioGRID) [PMID 32877691]; TES (BioGRID) [PMID 28378594]; TFCP2 (BioGRID) [PMID 32877691]; TIMM29 (BioGRID) [PMID 32877691]; TMEM263 (BioGRID) [PMID 33961781]; TMPRSS11B (BioGRID) [PMID 34709727]; TNFRSF1A (IntAct) [PMID 14743216]; TNFRSF1B (IntAct) [PMID 14743216]; TNFSF14 (BioGRID) [PMID 33961781]; TNK2 (BioGRID) [PMID 28739485]; TOX3 (BioGRID) [PMID 32877691]; TPCN1 (IntAct) [PMID 24188827]; TPCN2 (IntAct) [PMID 24188827]; TRABD (BioGRID) [PMID 32877691]; TRIM14 (BioGRID) [PMID 29053956]; TRIM28 (BioGRID) [PMID 29955894].
HAX1 interacts with TRMU (BioGRID) [PMID 33961781]; TSC2 (BioGRID) [PMID 32877691]; TSC22D1 (IntAct) [PMID 17353931]; TSSK6 (IntAct/BioGRID) [PMID 32707033]; TTC3 (BioGRID) [PMID 32877691]; TUBA1A (IntAct/BioGRID) [PMID 27291054, 29568061, 33961781]; TUBA1C (IntAct/BioGRID) [PMID 26496610]; TUBB3 (IntAct) [PMID 27291054]; TUBB4A (BioGRID) [PMID 20171186]; TUBGCP2 (BioGRID) [PMID 23443559]; TUBGCP3 (BioGRID) [PMID 23443559]; TYRO3 (IntAct/BioGRID) [PMID 35384245]; UBB (BioGRID) [PMID 32877691]; UBC (BioGRID) [PMID 16196087]; UFL1 (BioGRID) [PMID 32807901]; UNC93B1 (IntAct/BioGRID) [PMID 30833792]; USP30 (BioGRID) [PMID 32877691]; VCP (BioGRID) [PMID 29540532]; VIRMA (BioGRID) [PMID 29507755]; VPS13A (BioGRID) [PMID 32877691]; VPS13B (BioGRID) [PMID 32877691]; VSNL1 (IntAct/BioGRID) [PMID 26186194, 28514442, 33961781]; WDR6 (BioGRID) [PMID 32877691]; WDR62 (BioGRID) [PMID 32877691]; WEE2-AS1 (BioGRID) [PMID 36123327].
HAX1 interacts with WRAP73 (BioGRID) [PMID 32877691]; XIAP (BioGRID) [PMID 20171186]; XPO1 (IntAct/BioGRID) [PMID 23164465, 26673895]; XRCC3 (IntAct/BioGRID) [PMID 26496610]; YKT6 (BioGRID) [PMID 32877691]; YME1L1 (IntAct/BioGRID) [PMID 31617661]; YWHAG (IntAct) [PMID 32814053]; YWHAQ (HPRD) [PMID 9058808]; ZNF420 (BioGRID) [PMID 21988832]; ZNRF4 (BioGRID) [PMID 32614325]; ZRANB1 (BioGRID) [PMID 35944360].
HAX1 is in a complex with AKT1 (CORUM) [PMID 15339924]; CTTN (CORUM) [PMID 15339924]; GNA13 (CORUM) [PMID 15339924]; PHB1 (CORUM) [PMID 17008324]; PHB2 (CORUM) [PMID 17008324]; SLC25A5 (CORUM) [PMID 17008324]; VDAC2 (CORUM) [PMID 17008324]; XIAP (CORUM) [PMID 20171186].